Set: positive regulation of transcription from RNA polymerase II promoter in response to stress (GO:0036003)
Species: Saccharomyces cerevisiae
Database: YeastEnrichr library GO Biological Process 2018
Set type: genes annotated to a Gene Ontology biological process

Genes (42):
SAP30 SDS3 YAK1 TEC1 BUR6 RLM1 PHO23 AFT2 HOG1 HAA1 SIN3 RIM15 MGA1 SNF2 NCB2 MSN2 DEP1 BCY1 MGA2 SMP1 SWI6 HMS2 SKN7 CRZ1 SWI1
SKO1 SNF12 ZAP1 MSN4 PDR8 ARR1 MSN1 YAP1 AFT1 SFL1 HOT1 MOT3 CAD1 RPN4 SWI4 SOD1 HSF1
